# DPF3 (double PHD fingers 3)

Organism: Homo sapiens
Source: ChEA3 tissue library, hematopoietic
Content: genes co-expressed with the factor in samples of this tissue

Co-expressed genes (300):
SLC5A4P1, PRPS1P1, SCART1, AC092578.1, USP9YP17, AC010086.5, RPL35AP18, RP11-356K22.1, UBA52P9, ZDHHC20P3, RPL6P5, OR5M9, RP11-432M8.3, RP11-74M13.3, RP11-163O19.1, AC114755.2, HSFY6P, USP9YP18, RP11-684B20.1, AGGF1P6, TRAPPC2P2, AC006499.3, OR4A3P, RP11-513O17.1, AC006989.2,
KRTAP4-8, RP11-432M8.2, MCRIP2P2, MGAT2P2, AC013403.13, CTHRC1P1, ZNF652P1, OR10G4, RP11-342F21.1, AC064853.3, RP11-843B15.1, RP11-69I13.1, RP11-701P16.3, RP11-386B1.1, SUMO2P5, AC012078.2, AC005740.4, RP11-101B14.1, OR5M10, RARRES2P10, RP11-413N13.1, HMGB3P23, PPP1R2P5, RBMY1A3P, CTB-88F18.4,
LPCAT2BP, RP4-614C10.5, PRNT, EIF5A2, OR5AK4P, RP11-15D14.2, GARIN6, ARHGAP42P2, SLC9B1P1, RAC1P8, MTHFD2P5, FAM47A, RP11-43A1.1, GPRASP3P1, CAPN9, ATF1P1, OR2AF1P, TMEM174, RP11-294C11.10, OR4C12, OR1Q1, TRMT112P3, KCP, OR5BJ1P, RP5-979D14.1,
THAP12P5, IQCF4P, RP11-432M8.16, GAPDHP16, OR6C75, RP11-347H15.6, PSG8, CTSL3P, FAABTP, EIF4A1P5, RP11-432M8.5, MTND3P4, KRT82, MAGEA8, OFD1P5Y, PKMP5, OR7E24, CT62, HAO1, PKD1L1, PADI1, FEM1AP4, RP11-1360M22.10, MTND4LP25, AC007967.3,
RP11-640A1.4, AC063976.1, OR6F1, RP11-468N14.10, FAHD2P1, HNF1B, MS4A12, CTD-2587H24.1, FARSBP1, RP11-95P2.4, AC005105.2, KRT18P32, CFAP61, AC004840.8, KRT18P14, VN1R90P, HSPA8P17, RP11-162I7.2, PRAMEF22, PRAMEF32P, HSPA8P20, CTC-422A18.2, AC007204.3, TRIM53BP, TMIGD1,
CTB-14A14.2, ATP10B, OR51N1P, LDB3, TRMT9B, MROH9, ASS1P9, ST13P12, RP11-486E2.1, RFX4, AC008759.1, KRT18P66, RP11-368M16.10, AL356806.3, CYP2C19, LIPJ, SLCO1C1, CTBP2P1, PAICSP6, IHH, RPL31P33, OR4H12P, TRBV26, FRG2DP, ZKSCAN8P2,
ZSWIM5P1, DALRD3, POU4F2, SETP9, KRT8P47, LSAMP, IAPP, LYPLA1P1, RP11-597K23.1, BAGE2, BICD1, RP11-813B8.1, PTPRR, GUSBP1, THADA, PLA2G2C, CACNB2, SEC13P1, GC, TTTY25P, CTD-3051L14.13, AC004899.3, PKD1L3, TEX101, RP11-167P22.5,
AC139712.2, RP11-304C12.4, NR1H5P, MGAT2P1, CLN3, RPS23P9, MTND4P1, AC007279.2, AC144838.3, PATE2, RP11-470B22.1, GRPEL2P3, CTD-2619J13.1, PLD1, PCDHB17P, MTND2P29, BOLA3P1, RP11-88H1.1, PROP1, PPIAP16, KLF18, S100A7A, SS18L2P2, CTD-3105H18.14, APLP1,
RP11-345I18.4, RP13-395E19.2, ZNF519P1, KRT18P64, RAB3B, RP11-189G24.2, USP9YP30, RP11-536C10.2, FTHL18P, RP3-437C15.2, RP11-28O3.1, TRBV21OR9-2, COX6CP5, SLC6A13, RP11-498E11.2, APOL5, OR10G2, MTND4P11, CHCHD2P5, CTB-186H2.2, RP11-386G11.11, RP11-336A10.7, OR6C70, UGT1A5, FTH1P27,
AC010731.4, HMGB3P11, TSGA13, ALKBH6, RP11-570L14.1, RP11-606M12.1, CTC-457E21.10, TMEM97P1, RP11-359H3.4, DZIP1, TOMM22P1, CH17-219N22.1, PHB1P7, RPL23AP40, OR4C1P, CTD-2535P7.1, AC062016.1, RP11-481N16.1, RP11-304C16.2, MTCO2P25, CTD-2266L18.1, ABCG8, RP11-368J21.3, DCAF8L2, RPL32P26,
RP1-66C13.4, OR56B3P, KRT8P38, SIGLEC18P, RNF8, ARHGAP36, BRD7P6, CDCA4P4, AC112198.1, LL22NC03-102D1.16, TOGARAM2, RP11-289E15.1, ABCA9, LALBA, EXTL2P1, ALOX15P2, BBOX1, KAAG1, RP3-419C19.2, OR10H3, SAMD1, C9orf57, ST13P2, SORCS3, OTOA,
RP11-328J14.2, IGHVII-43-1D, IDNK, CTD-2298J14.1, KCNB1, IGHV3-33-2, LGALS13, RP11-160N1.11, AC104389.32, GPR149, RP11-731C17.1, HSPD1P3, AC012306.2, RCC2P6, KARS1P2, AGGF1P4, HLA-P, AC008427.2, MS4A8, SRD5A2, NECTIN4-AS1, LONRF2P2, TUBBP8, RP11-787D11.1, GPR78
